positive regulation of p38MAPK cascade
Aspergillus nidulans FGSC A4, Gene Ontology annotations

Any process that activates or increases the frequency, rate or extent of p38MAPK cascade.

Identifier: GO:1900745
Synonyms: activation of p38 cascade; activation of p38 MAPK cascade; positive regulation of p38 cascade; positive regulation of p38 MAPK cascade; up regulation of p38 cascade; up regulation of p38 MAPK cascade
Parent terms: is a positive regulation of MAPK cascade; is a regulation of p38MAPK cascade
Regulates: positively regulates p38MAPK cascade
Aspect: biological process
Evidence codes: IMP mutant phenotype

Genes annotated directly (1):
- sskA (protein sskA): involved in, IMP PMID:15882418
